dibromotyrosine
Homo sapiens, Probes & Drugs

Targets (10):
- ALDH1A1 (aldehyde dehydrogenase 1 family member A1): biochemical pActivity 4.9
- AMPC: biochemical pActivity 4.6
- EPOR (erythropoietin receptor): inhibitor
- FBXO3 (F-box protein 3): biochemical pActivity 4.7
- FFP: biochemical pActivity 4.3
- HPGD (15-hydroxyprostaglandin dehydrogenase): biochemical pActivity 4.9
- HSD17B10 (hydroxysteroid 17-beta dehydrogenase 10): biochemical pActivity 5.2
- MAPT (microtubule associated protein tau): biochemical pActivity 4.5
- POLB (DNA polymerase beta): biochemical pActivity 4.65
- TGR: biochemical pActivity 4.6
